Gene list: Decreased Keratinocyte Proliferation MP:0009584
Species: Mus musculus
Database: Enrichr library MGI Mammalian Phenotype Level 4 2024
Set type: genes associated with a phenotype
Resource: http://www.informatics.jax.org/

Genes (11):
Cdkn1b, Fermt1, Ift27, Itgb3, Pkp1, Ppard, Ppp1r13l, Shh, Slc35e1, Tnf, TP63
